Glutathione metabolism
Homo sapiens, Harmonizome dataset WikiPathways Pathways 2024

Link: https://www.wikipathways.org/pathways/WP100.html
Set type: pathway
Association: protein-pathway associations from curated pathways
Measurement: association by literature curation

Genes (19):
- GSR (glutathione-disulfide reductase)
- OPLAH (5-oxoprolinase, ATP-hydrolysing)
- GPX2 (glutathione peroxidase 2)
- GPX1 (glutathione peroxidase 1)
- GPX3 (glutathione peroxidase 3)
- GGT5 (gamma-glutamyltransferase 5)
- ANPEP (alanyl aminopeptidase, membrane)
- GGT1 (gamma-glutamyltransferase 1)
- GCLM (glutamate-cysteine ligase modifier subunit)
- GSS (glutathione synthetase)
- GPX4 (glutathione peroxidase 4)
- GSTM1 (glutathione S-transferase mu 1)
- GSTA1 (glutathione S-transferase alpha 1)
- GCLC (glutamate-cysteine ligase catalytic subunit)
- IDH1 (isocitrate dehydrogenase (NADP(+)) 1)
- GSTM2 (glutathione S-transferase mu 2)
- G6PD (glucose-6-phosphate dehydrogenase)
- GSTT2 (glutathione S-transferase theta 2 (gene/pseudogene))
- GSTA5 (glutathione S-transferase alpha 5)
